PMC2693232__F2
Homo sapiens, Harmonizome dataset PFOCR Pathway Figure Associations 2023

Unifying model of TGFB signaling in breast epithelium (Pathway Figure Optical Character Recognition, )

Study: PMC2693232
Link: https://pfocr.wikipathways.org/figures/PMC2693232__F2.html
Set type: pathway

Genes (11):
- CCN2 (cellular communication network factor 2)
- CDH2 (cadherin 2)
- TGFBR2 (transforming growth factor beta receptor 2)
- CD24 (CD24 molecule)
- CD44 (CD44 molecule (IN blood group))
- SPARC (secreted protein acidic and cysteine rich)
- VIM (vimentin)
- TGFA (transforming growth factor alpha)
- CAV2 (caveolin 2)
- MET (MET proto-oncogene, receptor tyrosine kinase)
- IGF1 (insulin like growth factor 1)
